# estrous cycle

Organism: Homo sapiens
Source: miEAA, miRPathDB GO Biological process mature

microRNAs (2):
- hsa-miR-125b-5p
- hsa-miR-543
